Organism: Mus musculus
Source: TransmiR v3, ChIP-seq

Level 1: binding at a predicted promoter (68):
- mmu-mir-101c
- mmu-mir-12180
- mmu-mir-12182
- mmu-mir-12185
- mmu-mir-12186
- mmu-mir-12188
- mmu-mir-12192
- mmu-mir-12193
- mmu-mir-12197
- mmu-mir-1271
- mmu-mir-130b
- mmu-mir-138-2
- mmu-mir-1893
- mmu-mir-1927
- mmu-mir-1931
- mmu-mir-1934
- mmu-mir-1945
- mmu-mir-1970b
- mmu-mir-1970c
- mmu-mir-2861
- mmu-mir-290b
- mmu-mir-292b
- mmu-mir-301b
- mmu-mir-3057
- mmu-mir-3068
- mmu-mir-3073b
- mmu-mir-3083b
- mmu-mir-3092
- mmu-mir-3099
- mmu-mir-30c-1
- mmu-mir-30e
- mmu-mir-3109
- mmu-mir-3473e
- mmu-mir-350
- mmu-mir-3960
- mmu-mir-3968
- mmu-mir-497b
- mmu-mir-5104b
- mmu-mir-5106
- mmu-mir-5107
- mmu-mir-5124a
- mmu-mir-5615-1
- mmu-mir-5620
- mmu-mir-5627
- mmu-mir-6236
- mmu-mir-6372
- mmu-mir-6391
- mmu-mir-6539
- mmu-mir-6546
- mmu-mir-6769b
- mmu-mir-6921
- mmu-mir-6922
- mmu-mir-6926
- mmu-mir-6931
- mmu-mir-7004
- mmu-mir-7011
- mmu-mir-702
- mmu-mir-7022
- mmu-mir-7048
- mmu-mir-7060
- mmu-mir-7085
- mmu-mir-7212
- mmu-mir-7653
- mmu-mir-7657
- mmu-mir-7664
- mmu-mir-7671
- mmu-mir-8099-1
- mmu-mir-8115

Level 2: binding at a promoter supported by high-throughput data (174):
mmu-let-7a-1, mmu-let-7d, mmu-let-7f-1, mmu-let-7f-2, mmu-let-7i, mmu-mir-101b, mmu-mir-103-1, mmu-mir-103-2, mmu-mir-106b, mmu-mir-107, mmu-mir-1191a, mmu-mir-1192, mmu-mir-128-1, mmu-mir-140, mmu-mir-148a, mmu-mir-148b, mmu-mir-15a, mmu-mir-15b, mmu-mir-16-1, mmu-mir-16-2, mmu-mir-1839, mmu-mir-186, mmu-mir-1894, mmu-mir-1929, mmu-mir-1930,
mmu-mir-1938, mmu-mir-1947, mmu-mir-1948, mmu-mir-1950, mmu-mir-1956, mmu-mir-1958, mmu-mir-1981, mmu-mir-1982, mmu-mir-1b, mmu-mir-207, mmu-mir-210, mmu-mir-219b, mmu-mir-21a, mmu-mir-22, mmu-mir-25, mmu-mir-29b-2, mmu-mir-29c, mmu-mir-301a, mmu-mir-3064, mmu-mir-3067, mmu-mir-3077, mmu-mir-3082, mmu-mir-3084-1, mmu-mir-3084-2, mmu-mir-3091,
mmu-mir-3094, mmu-mir-3095, mmu-mir-3098, mmu-mir-30a, mmu-mir-30c-2, mmu-mir-30d, mmu-mir-3101, mmu-mir-3108, mmu-mir-3113, mmu-mir-32, mmu-mir-320, mmu-mir-324, mmu-mir-33, mmu-mir-339, mmu-mir-345, mmu-mir-3473d, mmu-mir-3473g, mmu-mir-3535, mmu-mir-3572, mmu-mir-361, mmu-mir-423, mmu-mir-491, mmu-mir-5100, mmu-mir-5113, mmu-mir-5116,
mmu-mir-5121, mmu-mir-5125, mmu-mir-5130, mmu-mir-5133, mmu-mir-5618, mmu-mir-5619, mmu-mir-5625, mmu-mir-574, mmu-mir-6371, mmu-mir-6407, mmu-mir-6418, mmu-mir-6541, mmu-mir-664, mmu-mir-677, mmu-mir-686, mmu-mir-6897, mmu-mir-6898, mmu-mir-6900, mmu-mir-6901, mmu-mir-6904, mmu-mir-6907, mmu-mir-6908, mmu-mir-6910, mmu-mir-6911, mmu-mir-6912,
mmu-mir-6913, mmu-mir-6916, mmu-mir-692-1, mmu-mir-6920, mmu-mir-6936, mmu-mir-6943, mmu-mir-6946, mmu-mir-6951, mmu-mir-6954, mmu-mir-6955, mmu-mir-6960, mmu-mir-6967-1, mmu-mir-6967-2, mmu-mir-6968, mmu-mir-6970, mmu-mir-6971, mmu-mir-6975, mmu-mir-6979, mmu-mir-6986, mmu-mir-6987, mmu-mir-6988, mmu-mir-6990, mmu-mir-6992, mmu-mir-6993, mmu-mir-6998,
mmu-mir-7001, mmu-mir-7009, mmu-mir-7019, mmu-mir-7024, mmu-mir-7026, mmu-mir-7033, mmu-mir-7038, mmu-mir-704, mmu-mir-7042, mmu-mir-7046, mmu-mir-7049, mmu-mir-7052, mmu-mir-7053, mmu-mir-7054, mmu-mir-7059, mmu-mir-7061, mmu-mir-7063, mmu-mir-7067, mmu-mir-707, mmu-mir-7073, mmu-mir-7082, mmu-mir-7088, mmu-mir-7089, mmu-mir-709, mmu-mir-7092,
mmu-mir-7093, mmu-mir-7115, mmu-mir-7118, mmu-mir-7219, mmu-mir-7225, mmu-mir-7237, mmu-mir-761, mmu-mir-7647, mmu-mir-7650, mmu-mir-7669, mmu-mir-7670, mmu-mir-7674, mmu-mir-7678, mmu-mir-7a-1, mmu-mir-802, mmu-mir-8093, mmu-mir-8094, mmu-mir-8098, mmu-mir-8101, mmu-mir-8112, mmu-mir-877, mmu-mir-93, mmu-mir-9769, mmu-mir-98

Transcription factor: Xbp1 (X-box binding protein 1)
